microRNA set: SEMA7A
Species: Homo sapiens
Database: miEAA, miRTarBase mature

microRNAs (61):
- hsa-miR-4796-3p
- hsa-miR-3927-5p
- hsa-miR-6514-5p
- hsa-miR-320e
- hsa-miR-580-3p
- hsa-miR-3180-5p
- hsa-miR-27a-3p
- hsa-miR-548ah-5p
- hsa-miR-126-5p
- hsa-miR-323a-3p
- hsa-miR-20a-5p
- hsa-miR-8082
- hsa-miR-5197-3p
- hsa-miR-106b-5p
- hsa-miR-142-5p
- hsa-miR-4429
- hsa-miR-320d
- hsa-miR-6845-5p
- hsa-miR-1909-3p
- hsa-miR-6722-3p
- hsa-miR-6836-5p
- hsa-miR-5588-3p
- hsa-miR-5590-3p
- hsa-miR-1264
- hsa-miR-525-5p
- hsa-miR-577
- hsa-miR-635
- hsa-miR-33a-5p
- hsa-miR-4294
- hsa-miR-3198
- hsa-miR-6762-5p
- hsa-miR-7977
- hsa-miR-320a-3p
- hsa-miR-320c
- hsa-miR-520a-5p
- hsa-miR-615-3p
- hsa-miR-4477a
- hsa-miR-1253
- hsa-miR-6770-5p
- hsa-miR-17-5p
- hsa-miR-6845-3p
- hsa-miR-320b
- hsa-miR-4766-5p
- hsa-miR-4267
- hsa-miR-519d-3p
- hsa-miR-20b-5p
- hsa-miR-3609
- hsa-miR-6774-5p
- hsa-miR-93-5p
- hsa-miR-6132
- hsa-miR-33b-5p
- hsa-miR-6507-3p
- hsa-miR-4534
- hsa-miR-526b-3p
- hsa-miR-3926
- hsa-miR-106a-5p
- hsa-miR-519a-3p
- hsa-miR-1289
- hsa-miR-519b-3p
- hsa-miR-4309
- hsa-miR-519c-3p
